Organism: Sus scrofa
Source: Gene Ontology annotations
Aspect: molecular function
Evidence codes: IBA biological aspect of ancestor; IEA electronic annotation

Genes annotated directly (1):
- FECH: enables, IEA; IBA

GO term: protoporphyrin ferrochelatase activity
Catalysis of the reaction: heme B (protoheme) + H+ = Fe(2+) + protoporphyrin IX.
Identifier: GO:0004325
Synonyms: ferro-protoporphyrin chelatase activity; protoheme ferro-lyase (protoporphyrin-forming); protoheme ferro-lyase activity; protoheme ferrolyase activity
Parent terms: is a lyase activity
